# AV node cell to bundle of His cell communication by electrical coupling

Organism: Macaca mulatta
Source: Gene Ontology annotations
Aspect: biological process
Evidence codes: IEA electronic annotation

The process that mediates signaling interactions between an AV node cardiomyocyte and a bundle of His cardiac muscle cell by transfer of current between their adjacent cytoplasms via intercellular protein channels.

Genes annotated directly (3):
- GJA5 (gap junction protein alpha 5): involved in, IEA
- GJC1 (gap junction protein gamma 1): involved in, IEA
- GJD3 (gap junction protein delta 3): involved in, IEA

Identifier: GO:0086053
Synonyms: atrioventricular node cell to bundle of His cell communication by electrical coupling
Parent terms: is a cell communication by electrical coupling involved in cardiac conduction; is a AV node cell to bundle of His cell communication
